Gene set: Epilepsy occipital calcifications
Species: Homo sapiens
Database: Enrichr library Rare Diseases AutoRIF Gene Lists
Set type: genes associated with a disease
Resource: https://amp.pharm.mssm.edu/geneshot/

Genes (10):
ABR, BAD, BCR, BOK, CA1, CPE, MARCO, MSN, POLE, TSC2
